Kinase: PDK3 (pyruvate dehydrogenase kinase 3)
Species: Homo sapiens
Database: KEA3, prePPI library
Content: binding partners predicted by PrePPI

Interacting proteins (138):
- ABL1 (ABL proto-oncogene 1, non-receptor tyrosine kinase)
- ACACA (acetyl-CoA carboxylase alpha)
- ACACB (acetyl-CoA carboxylase beta)
- ACAP2 (ArfGAP with coiled-coil, ankyrin repeat and PH domains 2)
- ACOT12 (acyl-CoA thioesterase 12)
- ACOT9 (acyl-CoA thioesterase 9)
- ACSS1 (acyl-CoA synthetase short chain family member 1)
- ACTN1 (actinin alpha 1)
- ADIPOQ (adiponectin, C1Q and collagen domain containing)
- AGL (amylo-alpha-1,6-glucosidase and 4-alpha-glucanotransferase)
- AKT1 (AKT serine/threonine kinase 1)
- AKT2 (AKT serine/threonine kinase 2)
- ALAS1 (5'-aminolevulinate synthase 1)
- APP (amyloid beta precursor protein)
- ARNT (aryl hydrocarbon receptor nuclear translocator)
- B2M (beta-2-microglobulin)
- BCKDK (branched chain keto acid dehydrogenase kinase)
- BRCA1 (BRCA1 DNA repair associated)
- CAND1 (cullin associated and neddylation dissociated 1)
- CCT2 (chaperonin containing TCP1 subunit 2)
- CCT3 (chaperonin containing TCP1 subunit 3)
- CCT4 (chaperonin containing TCP1 subunit 4)
- CCT5 (chaperonin containing TCP1 subunit 5)
- CCT6A (chaperonin containing TCP1 subunit 6A)
- CCT7 (chaperonin containing TCP1 subunit 7)
- CCT8 (chaperonin containing TCP1 subunit 8)
- CIAO1 (cytosolic iron-sulfur assembly component 1)
- COQ7 (coenzyme Q7, hydroxylase)
- CSNK2A1 (casein kinase 2 alpha 1)
- DBT (dihydrolipoamide branched chain transacylase E2)
- DLAT (dihydrolipoamide S-acetyltransferase)
- DLD (dihydrolipoamide dehydrogenase)
- DLST (dihydrolipoamide S-succinyltransferase)
- DPH3 (diphthamide biosynthesis 3)
- DPH5 (diphthamide biosynthesis 5)
- ECD (ecdysoneless cell cycle regulator)
- EGFR (epidermal growth factor receptor)
- EIF2AK3 (eukaryotic translation initiation factor 2 alpha kinase 3)
- ENO2 (enolase 2)
- EP300 (EP300 lysine acetyltransferase)
- FH (fumarate hydratase)
- FPGS (folylpolyglutamate synthase)
- FYN (FYN proto-oncogene, Src family tyrosine kinase)
- GALK2 (galactokinase 2)
- GCK (glucokinase)
- GLYR1 (glyoxylate reductase 1 homolog)
- GPHN (gephyrin)
- GPI (glucose-6-phosphate isomerase)
- GPT (glutamic--pyruvic transaminase)
- GRB10 (growth factor receptor bound protein 10)
- GRB2 (growth factor receptor bound protein 2)
- GRK2 (G protein-coupled receptor kinase 2)
- GSK3B (glycogen synthase kinase 3 beta)
- HLTF (helicase like transcription factor)
- HSP90AA1 (heat shock protein 90 alpha family class A member 1)
- HSP90AB1 (heat shock protein 90 alpha family class B member 1)
- HSPA4 (heat shock protein family A (Hsp70) member 4)
- HTT (huntingtin)
- IDH3A (isocitrate dehydrogenase (NAD(+)) 3 catalytic subunit alpha)
- INPPL1 (inositol polyphosphate phosphatase like 1)
- IRS1 (insulin receptor substrate 1)
- JAK2 (Janus kinase 2)
- JUN (Jun proto-oncogene, AP-1 transcription factor subunit)
- LRPPRC (leucine rich pentatricopeptide repeat containing)
- LYN (LYN proto-oncogene, Src family tyrosine kinase)
- MAPK1 (mitogen-activated protein kinase 1)
- MCCC1 (methylcrotonyl-CoA carboxylase subunit 1)
- MDH1 (malate dehydrogenase 1)
- MDH2 (malate dehydrogenase 2)
- ME3 (malic enzyme 3)
- MLYCD (malonyl-CoA decarboxylase)
- MORC4 (MORC family CW-type zinc finger 4)
- MRPL58 (mitochondrial ribosomal protein L58)
- MTOR (mechanistic target of rapamycin kinase)
- NMNAT2 (nicotinamide nucleotide adenylyltransferase 2)
- NMRK1 (nicotinamide riboside kinase 1)
- NNT (nicotinamide nucleotide transhydrogenase)
- NPM1 (nucleophosmin 1)
- NR1H2 (nuclear receptor subfamily 1 group H member 2)
- NR1H3 (nuclear receptor subfamily 1 group H member 3)
- PC (pyruvate carboxylase)
- PCF11 (PCF11 cleavage and polyadenylation factor subunit)
- PDHA1 (pyruvate dehydrogenase E1 subunit alpha 1)
- PDHB (pyruvate dehydrogenase E1 subunit beta)
- PDHX (pyruvate dehydrogenase complex component X)
- PDK1 (pyruvate dehydrogenase kinase 1)
- PDK2 (pyruvate dehydrogenase kinase 2)
- PDK3 (pyruvate dehydrogenase kinase 3)
- PDK4 (pyruvate dehydrogenase kinase 4)
- PDP1 (pyruvate dehydrogenase phosphatase catalytic subunit 1)
- PDP2 (pyruvate dehydrogenase phosphatase catalytic subunit 2)
- PDPR (pyruvate dehydrogenase phosphatase regulatory subunit)
- PDXK (pyridoxal kinase)
- PFKFB2 (6-phosphofructo-2-kinase/fructose-2,6-biphosphatase 2)
- PGAM1 (phosphoglycerate mutase 1)
- PHKG2 (phosphorylase kinase catalytic subunit gamma 2)
- PIK3R3 (phosphoinositide-3-kinase regulatory subunit 3)
- PLCG2 (phospholipase C gamma 2)
- PPARGC1A (PPARG coactivator 1 alpha)
- PPP1CB (protein phosphatase 1 catalytic subunit beta)
- PPP2CA (protein phosphatase 2 catalytic subunit alpha)
- PRKAA1 (protein kinase AMP-activated catalytic subunit alpha 1)
- PRKAA2 (protein kinase AMP-activated catalytic subunit alpha 2)
- PRKAB1 (protein kinase AMP-activated non-catalytic subunit beta 1)
- PRKAB2 (protein kinase AMP-activated non-catalytic subunit beta 2)
- PRKAG1 (protein kinase AMP-activated non-catalytic subunit gamma 1)
- PRKAG2 (protein kinase AMP-activated non-catalytic subunit gamma 2)
- PRKAG3 (protein kinase AMP-activated non-catalytic subunit gamma 3)
- PRKCD (protein kinase C delta)
- PRPF40A (pre-mRNA processing factor 40A)
- PTGES3 (prostaglandin E synthase 3)
- RPRD2 (regulation of nuclear pre-mRNA domain containing 2)
- SDHA (succinate dehydrogenase complex flavoprotein subunit A)
- SDHAF3 (succinate dehydrogenase complex assembly factor 3)
- SDHB (succinate dehydrogenase complex iron sulfur subunit B)
- SDHC (succinate dehydrogenase complex subunit C)
- SIN3A (SIN3 transcription regulator family member A)
- SLC25A16 (solute carrier family 25 member 16)
- SNCA (synuclein alpha)
- SPTA1 (spectrin alpha, erythrocytic 1)
- SPTBN1 (spectrin beta, non-erythrocytic 1)
- SRC (SRC proto-oncogene, non-receptor tyrosine kinase)
- STAT1 (signal transducer and activator of transcription 1)
- STAT3 (signal transducer and activator of transcription 3)
- STIP1 (stress induced phosphoprotein 1)
- STK4 (serine/threonine kinase 4)
- SUCLA2 (succinate-CoA ligase ADP-forming subunit beta)
- SUCLG1 (succinate-CoA ligase GDP/ADP-forming subunit alpha)
- SUCLG2 (succinate-CoA ligase GDP-forming subunit beta)
- TCP1 (t-complex 1)
- TGFBR1 (transforming growth factor beta receptor 1)
- TPI1 (triosephosphate isomerase 1)
- TPK1 (thiamin pyrophosphokinase 1)
- UBR7 (ubiquitin protein ligase E3 component n-recognin 7)
- UTRN (utrophin)
- VCP (valosin containing protein)
- YWHAQ (tyrosine 3-monooxygenase/tryptophan 5-monooxygenase activation protein theta)
- YWHAZ (tyrosine 3-monooxygenase/tryptophan 5-monooxygenase activation protein zeta)
